Organism: Homo sapiens
Source: Enrichr library Cancer Cell Line Encyclopedia
Set type: genes highly expressed in a cancer cell line relative to other lines
Resource: https://portals.broadinstitute.org/ccle/home

Genes (102):
LOC339400, MAGEC2, HSD11B1, SLCO2A1, CDKL1, CSRP3, ETV2, SERTM1, SHC3, ZMYND10, TBX15, FABP3, LOC100506247, CD36, RGS1, ZNF385B, SLC18A3, ADAMTSL3, PCDH10, C7orf57, MC4R, ANKRD7, CALCA, SPMIP6, ARL9,
FNDC1, LOC100506190, ST6GALNAC3, LOC100507516, LOC100506012, MAN1C1, SLC22A2, SMIM43, PSG1, LINC00619, P4HA3, ADGRL4, MAGEA10, LUZP2, BAALC-AS2, SNX32, LOC100506082, DGKI, SLC66A1LP, LOC100506272, TPK1, MRPL52, GNAT3, RASD2, CCDC102B,
COX7A1, LAMP5, ODAD2, GUCY1A2, MARCHF1, CDH18, XKR4, CNTN6, OPCML, PSG3, C16orf89, CFAP58, MXRA5, LOC100507557, TRPC4, APCDD1L, PRDM16, PF4V1, HSD17B14, MLIP, SHISAL1, VSTM4, FAM107A, LBP, LOC285501,
ZNF385D, GABRA3, LOC100652838, CKMT2, ZNF132, SCN1B, ADGRE1, CD300C, COL11A1, BAALC, FIBIN, DNAH11, H1-1, POLR1G, CDH9, IDO1, COX7B2, DIXDC1, REDIC1, SPATA4, MBLAC1, LOC100506827, TEX36, CFAP299, ROS1,
KRT12, BRINP1

Set: FTC133 THYROID
